# presynaptic dense core vesicle exocytosis

Organism: Homo sapiens
Source: Gene Ontology annotations
Aspect: biological process
Evidence codes: IBA biological aspect of ancestor; IEA electronic annotation

The secretion of molecules (e.g. neuropeptides and neuromodulators such as serotonin and dopamine) contained within a membrane-bounced dense in response to increased presynaptic cytosolic calcium levels.

Genes annotated directly (4):
- STXBP1 (syntaxin binding protein 1): involved in, IBA
- SNAP25 (synaptosome associated protein 25): involved in, IEA
- STXBP3 (syntaxin binding protein 3): involved in, IBA
- STXBP2 (syntaxin binding protein 2): involved in, IBA

Identifier: GO:0099525
Parent terms: is a calcium ion-regulated exocytosis of neurotransmitter; is a neuronal dense core vesicle exocytosis
